# peptidyl-serine phosphorylation (GO:0018105)

Organism: Saccharomyces cerevisiae
Source: YeastEnrichr library GO Biological Process 2018
Set type: genes annotated to a Gene Ontology biological process

Genes (36):
PKH3, CKB2, KNS1, TOR1, PKH2, PKC1, CTK1, TDA1, RIM15, CDC7, VHS1, IPL1, PKP1, CKA1, HRR25, DBF2, DBF20, NPR1, CKA2, TPK1, YPK3, CBK1, HSL1, DUN1, CKB1,
CDC28, YCK3, MCK1, PKP2, YPK1, SCH9, YPK2, YCK1, YCK2, NNK1, PKH1
